Disease: cystic fibrosis
Species: Rattus norvegicus
Database: Alliance of Genome Resources disease annotations
Description: A syndrome that is characterized by the buildup of thick, sticky mucus that can damage many organs.
Identifier: DOID:1485
Synonyms: CF; CFM1; cystic fibrosis of pancreas; fibrocystic disease of pancreas; mucoviscidosis; pancreas fibrocystic disease
Parent terms: is a autosomal recessive disease; is a syndrome; is a pancreas disease; is a intestinal obstruction; is a lung disease; is a Infant, Newborn, Diseases
Evidence codes: IDA direct assay; IEA electronic annotation; IEP expression pattern; IMP mutant phenotype

Associated genes (124):
- Gc (vitamin D binding protein): marker via orthology, IEA based on GC (Hsa)
- Csf3r (colony stimulating factor 3 receptor): marker via orthology, IEA based on CSF3R (Hsa)
- RT1-CE2 (RT1 class I, locus CE2): marker via orthology, IEA based on HLA-G (Hsa)
- Serpina3c (serine (or cysteine) proteinase inhibitor, clade A, member 3C): implicated via orthology, IEA based on SERPINA3 (Hsa)
- Adrb2 (adrenoceptor beta 2): implicated via orthology, IEA based on ADRB2 (Hsa)
- Scnn1b (sodium channel epithelial 1 subunit beta): implicated via orthology, IEA based on Scnn1b (Mmu)
- Ptgdr2 (prostaglandin D2 receptor 2): marker via orthology, IEA based on PTGDR2 (Hsa)
- Tlr5 (toll-like receptor 5): implicated via orthology, IEA based on TLR5 (Hsa) | marker via orthology, IEA based on TLR5 (Hsa)
- Il9r (interleukin 9 receptor): marker via orthology, IEA based on IL9R (Hsa)
- Tlr9 (toll-like receptor 9): implicated via orthology, IEA based on TLR9 (Hsa)
- Abcc4 (ATP binding cassette subfamily C member 4): implicated via orthology, IEA based on Cftr (Dme)
- Muc1 (mucin 1, cell surface associated): marker via orthology, IEA based on MUC1 (Hsa)
- Lta (lymphotoxin alpha): implicated via orthology, IEA based on LTA (Hsa)
- Mmp9 (matrix metallopeptidase 9): marker via orthology, IEA based on MMP9 (Hsa)
- Sftpa1 (surfactant protein A1): marker via orthology, IEA based on SFTPA1 (Hsa)
- Mir155 (microRNA 155): marker via orthology, IEA based on MIR155 (Hsa)
- Havcr2 (hepatitis A virus cellular receptor 2): marker via orthology, IEA based on HAVCR2 (Hsa)
- Mifl4 (macrophage migration inhibitory factor like 4): implicated via orthology, IEA based on MIF (Hsa)
- Tlr4 (toll-like receptor 4): marker via orthology, IEA based on TLR4 (Hsa)
- Lbp (lipopolysaccharide binding protein): marker via orthology, IEA based on LBP (Hsa)
- Mif-ps1 (macrophage migration inhibitory factor, pseudogene 1): implicated via orthology, IEA based on MIF (Hsa)
- Serpina3j (serine (or cysteine) peptidase inhibitor, clade A (alpha-1 antiproteinase, antitrypsin), member 3J): implicated via orthology, IEA based on SERPINA3 (Hsa)
- Lep (leptin): marker via orthology, IEA based on LEP (Hsa)
- Defb3 (beta-defensin 3): marker via orthology, IEA based on DEFB4A (Hsa)
- Muc5ac (mucin 5AC, oligomeric mucus/gel-forming): marker via orthology, IEA based on MUC5AC (Hsa)
- Sftpc (surfactant protein C): marker via orthology, IEA based on SFTPC (Hsa)
- Ccr3 (C-C motif chemokine receptor 3): marker via orthology, IEA based on CCR3 (Hsa)
- Ppara (peroxisome proliferator activated receptor alpha): marker via orthology, IEA based on PPARA (Hsa)
- Ccl4 (C-C motif chemokine ligand 4): marker via orthology, IEA based on CCL4 (Hsa)
- Gstt1 (glutathione S-transferase theta 1): implicated via orthology, IEA based on GSTT1 (Hsa)
- Abcb5 (ATP binding cassette subfamily B member 5): implicated via orthology, IEA based on STE6 (Sce)
- Gstm5 (glutathione S-transferase, mu 5): implicated via orthology, IEA based on GSTM3 (Hsa)
- Il13 (interleukin 13): marker via orthology, IEA based on IL13 (Hsa)
- Serpina3n (serpin family A member 3N): implicated via orthology, IEA based on SERPINA3 (Hsa)
- Ins2 (insulin 2): marker via orthology, IEA based on INS (Hsa)
- Il6 (interleukin 6): marker via orthology, IEA based on IL6 (Hsa)
- Nos2 (nitric oxide synthase 2): marker via orthology, IEA based on NOS2 (Hsa)
- Il18 (interleukin 18): marker via orthology, IEA based on IL18 (Hsa)
- Ptx3 (pentraxin 3): implicated via orthology, IEA based on PTX3 (Hsa)
- Mbl2 (mannose binding lectin 2): implicated via orthology, IEA based on MBL2 (Hsa)
- Cd40lg (CD40 ligand): marker via orthology, IEA based on CD40LG (Hsa)
- Slc6a14 (solute carrier family 6 member 14): implicated via orthology, IEA based on SLC6A14 (Hsa)
- Cyp1a1 (cytochrome P450, family 1, subfamily a, polypeptide 1): implicated via orthology, IEA based on CYP1A1 (Hsa)
- Edn1 (endothelin 1): marker via orthology, IEA based on EDN1 (Hsa)
- Cxcl9 (C-X-C motif chemokine ligand 9): marker via orthology, IEA based on CXCL9 (Hsa)
- Hspd1 (heat shock protein family D (Hsp60) member 1): marker via orthology, IEA based on HSPD1 (Hsa)
- Hbb-bt (hemoglobin, beta adult t chain): implicated via orthology, IEA based on HBB (Hsa)
- Mif (macrophage migration inhibitory factor): implicated via orthology, IEA based on MIF (Hsa)
- RT1-A1 (RT1 class Ia, locus A1): marker via orthology, IEA based on HLA-G (Hsa)
- Ccl11 (C-C motif chemokine ligand 11): marker via orthology, IEA based on CCL11 (Hsa)
- Sftpd (surfactant protein D): marker via orthology, IEA based on SFTPD (Hsa)
- Gstm2 (glutathione S-transferase mu 2): implicated via orthology, IEA based on GSTM1 (Hsa)
- Il1a (interleukin 1 alpha): marker via orthology, IEA based on IL1A (Hsa)
- Defb5 (defensin beta 5): marker via orthology, IEA based on DEFB4A (Hsa)
- Nos3 (nitric oxide synthase 3): implicated via orthology, IEA based on NOS3 (Hsa)
- Timp1 (TIMP metallopeptidase inhibitor 1): marker via orthology, IEA based on TIMP1 (Hsa)
- Mifl2 (macrophage migration inhibitory factor like 2): implicated via orthology, IEA based on MIF (Hsa)
- Tnf (tumor necrosis factor): implicated via orthology, IEA based on TNF (Hsa) | marker via orthology, IEA based on TNF (Hsa)
- Serpina3a (serine (or cysteine) peptidase inhibitor, clade A, member 3A): implicated via orthology, IEA based on SERPINA3 (Hsa)
- Abcb1b (ATP-binding cassette, sub-family B member 1B): implicated via orthology, IEA based on STE6 (Sce)
- Slc9a3 (solute carrier family 9 member A3): implicated via orthology, IEA based on SLC9A3 (Hsa)
- Abcb11 (ATP binding cassette subfamily B member 11): implicated via orthology, IEA based on STE6 (Sce)
- Gstm1 (glutathione S-transferase mu 1): implicated via orthology, IEA based on GSTM1 (Hsa)
- Serpina3m (serpin family A member 3M): implicated via orthology, IEA based on SERPINA3 (Hsa)
- Igf1 (insulin-like growth factor 1): marker via orthology, IEA based on IGF1 (Hsa)
- Chit1 (chitinase 1): implicated via orthology, IEA based on CHIT1 (Hsa)
- Clcn2 (chloride voltage-gated channel 2): implicated, IDA PMID:8811102
- Mpo (myeloperoxidase): implicated via orthology, IEA based on MPO (Hsa)
- Bglap (bone gamma-carboxyglutamate protein): marker via orthology, IEA based on BGLAP (Hsa)
- Prss1 (serine protease 1): marker, IEP PMID:8625754
- Hspd1l1 (heat shock protein family D (Hsp60) member 1 like 1): marker via orthology, IEA based on HSPD1 (Hsa)
- Scnn1a (sodium channel epithelial 1 subunit alpha): implicated via orthology, IEA based on SCNN1A (Hsa)
- Clca1 (chloride channel accessory 1): marker via orthology, IEA based on CLCA1 (Hsa)
- Fcgr2a (Fc gamma receptor 2A): implicated via orthology, IEA based on FCGR2A (Hsa)
- Il1b (interleukin 1 beta): marker via orthology, IEA based on IL1B (Hsa) | implicated via orthology, IEA based on IL1B (Hsa)
- Cd14 (CD14 molecule): marker via orthology, IEA based on CD14 (Hsa) | implicated via orthology, IEA based on CD14 (Hsa)
- Ccl17 (C-C motif chemokine ligand 17): marker via orthology, IEA based on CCL17 (Hsa)
- Hbb-b1 (hemoglobin, beta adult major chain): implicated via orthology, IEA based on HBB (Hsa)
- Ccl12 (C-C motif chemokine ligand 12): marker via orthology, IEA based on CCL2 (Hsa)
- Edem1 (ER degradation enhancing alpha-mannosidase like protein 1): implicated via orthology, IEA based on MNL1 (Sce)
- Serpina3l (serine (or cysteine) peptidase inhibitor, clade A, member 3L): implicated via orthology, IEA based on SERPINA3 (Hsa)
- Adrb1 (adrenoceptor beta 1): marker via orthology, IEA based on ADRB1 (Hsa)
- Sftpb (surfactant protein B): marker via orthology, IEA based on SFTPB (Hsa)
- Hspa1a (heat shock protein family A (Hsp70) member 1A): implicated via orthology, IEA based on HSPA1A (Hsa)
- Ager (advanced glycosylation end product-specific receptor): marker via orthology, IEA based on AGER (Hsa) | implicated via orthology, IEA based on AGER (Hsa)
- RT1-M3-1 (RT1 class Ib, locus M3, gene 1): marker via orthology, IEA based on HLA-G (Hsa)
- RT1-CE16 (RT1 class I, locus CE16): marker via orthology, IEA based on HLA-G (Hsa)
- Il18bp (interleukin 18 binding protein): marker via orthology, IEA based on IL18BP (Hsa)
- Adrb3 (adrenoceptor beta 3): marker via orthology, IEA based on ADRB3 (Hsa)
- Fcgr2al1 (Fc gamma receptor 2A like 1): implicated via orthology, IEA based on FCGR2A (Hsa)
- Slc26a9 (solute carrier family 26 member 9): implicated via orthology, IEA based on SLC26A9 (Hsa)
- Ctss (cathepsin S): marker via orthology, IEA based on CTSS (Hsa)
- Muc5b (mucin 5B, oligomeric mucus/gel-forming): marker via orthology, IEA based on MUC5B (Hsa)
- RT1-CE1 (RT1 class I, locus1): marker via orthology, IEA based on HLA-G (Hsa)
- Fas (Fas cell surface death receptor): implicated via orthology, IEA based on FAS (Hsa)
- Ccl2 (C-C motif chemokine ligand 2): marker via orthology, IEA based on CCL2 (Hsa)
- Cxcl3 (C-X-C motif chemokine ligand 3): marker via orthology, IEA based on CXCL1 (Hsa)
- Ptgs2 (prostaglandin-endoperoxide synthase 2): implicated via orthology, IEA based on PTGS2 (Hsa)
- Abcc12 (ATP binding cassette subfamily C member 12): implicated via orthology, IEA based on YOR1 (Sce)
- RT1-A2 (RT1 class Ia, locus A2): marker via orthology, IEA based on HLA-G (Hsa)
- Defb4 (defensin beta 4): marker via orthology, IEA based on DEFB4A (Hsa)
- Cxcr3 (C-X-C motif chemokine receptor 3): marker via orthology, IEA based on CXCR3 (Hsa)
- C5 (complement C5): marker via orthology, IEA based on C5 (Hsa)
- Muc2 (mucin 2, oligomeric mucus/gel-forming): marker via orthology, IEA based on MUC2 (Hsa)
- Il17a (interleukin 17A): marker via orthology, IEA based on IL17A (Hsa)
- RT1-CE11 (RT1 class I, locus CE11): marker via orthology, IEA based on HLA-G (Hsa)
- Hbbl1 (hemoglobin subunit beta like 1): implicated via orthology, IEA based on HBB (Hsa)
- Mifl3 (macrophage migration inhibitory factor like 3): implicated via orthology, IEA based on MIF (Hsa)
- Nos1 (nitric oxide synthase 1): implicated via orthology, IEA based on NOS1 (Hsa)
- Hfe (homeostatic iron regulator): implicated via orthology, IEA based on HFE (Hsa)
- Cftr (CF transmembrane conductance regulator): implicated, IMP PMID:24608905; IMP PMID:31942562; IMP (Cftr<em1Ang>) PMID:31942562; 2 more | implicated via orthology, IEA based on CFTR (Hsa); IEA based on CFTR (Hsa), Cftr (Mmu), cftr (Dre) | marker via orthology, IEA based on CFTR (Hsa)
- Cxcl1 (C-X-C motif chemokine ligand 1): marker via orthology, IEA based on CXCL1 (Hsa)
- Tgfb1 (transforming growth factor, beta 1): marker via orthology, IEA based on TGFB1 (Hsa)
- Ins1 (insulin 1): marker via orthology, IEA based on INS (Hsa)
- Il1rn (interleukin 1 receptor antagonist): marker via orthology, IEA based on IL1RN (Hsa)
- LOC120102174 (macrophage migration inhibitory factor-like): implicated via orthology, IEA based on MIF (Hsa)
- Igfbp3 (insulin-like growth factor binding protein 3): marker via orthology, IEA based on IGFBP3 (Hsa)
- Il9 (interleukin 9): marker via orthology, IEA based on IL9 (Hsa)
- Plekhg6 (pleckstrin homology and RhoGEF domain containing G6): implicated via orthology, IEA based on PLEKHG6 (Hsa)
- Hmox1 (heme oxygenase 1): marker via orthology, IEA based on HMOX1 (Hsa)
- Faslg (Fas ligand): marker via orthology, IEA based on FASLG (Hsa)
- Tnfrsf1a (TNF receptor superfamily member 1A): implicated via orthology, IEA based on TNFRSF1A (Hsa)
- Gclc (glutamate-cysteine ligase, catalytic subunit): implicated via orthology, IEA based on GCLC (Hsa)
- Abcb4 (ATP binding cassette subfamily B member 4): implicated via orthology, IEA based on STE6 (Sce)
